Relations of Homo sapiens CLEC14A in curated interaction databases, through Pathway Commons

CLEC14A interacts with ABCB6 (BioGRID) [PMID 33961781]; ACVR2A (BioGRID) [PMID 33961781]; ARFGEF1 (BioGRID) [PMID 33961781]; ASMTL (BioGRID) [PMID 33961781]; ATL3 (BioGRID) [PMID 33961781]; ATP6V0C (IntAct/BioGRID) [PMID 32296183]; CANX (BioGRID) [PMID 23979707]; CAPRIN1 (BioGRID) [PMID 23979707]; CLDN19 (IntAct/BioGRID) [PMID 32296183]; CLDN4 (IntAct/BioGRID) [PMID 32296183]; CNN3 (BioGRID) [PMID 23979707]; CSDE1 (BioGRID) [PMID 23979707]; CSTA (BioGRID) [PMID 23979707]; CWF19L1 (BioGRID) [PMID 33961781]; CYB561D2 (IntAct/BioGRID) [PMID 32296183]; DAGLB (BioGRID) [PMID 33961781]; DBN1 (BioGRID) [PMID 23979707]; DDX1 (BioGRID) [PMID 23979707]; DNAJC10 (BioGRID) [PMID 23979707]; DNM1L (BioGRID) [PMID 23979707]; EIF3K (BioGRID) [PMID 23979707]; EIF4A3 (BioGRID) [PMID 23979707]; ELAVL1 (BioGRID) [PMID 23979707]; EMD (IntAct/BioGRID) [PMID 32296183]; FAM98A (BioGRID) [PMID 23979707].
CLEC14A interacts with FMR1 (BioGRID) [PMID 23979707]; FN1 (BioGRID) [PMID 23979707]; FUBP3 (BioGRID) [PMID 23979707]; FXR1 (BioGRID) [PMID 23979707]; FXR2 (BioGRID) [PMID 23979707]; G3BP2 (BioGRID) [PMID 23979707]; GALK1 (BioGRID) [PMID 23979707]; HEXIM1 (BioGRID) [PMID 23979707]; HSPA5 (BioGRID) [PMID 23979707]; HSPA8 (BioGRID) [PMID 33961781]; HSPG2 (BioGRID) [PMID 23979707]; IGF2BP1 (BioGRID) [PMID 23979707]; IGF2BP2 (BioGRID) [PMID 23979707]; IGF2BP3 (BioGRID) [PMID 23979707]; IMMT (BioGRID) [PMID 23979707]; INTS4 (BioGRID) [PMID 33961781]; INTS5 (BioGRID) [PMID 33961781]; INTS7 (IntAct/BioGRID) [PMID 28514442, 33961781]; IRAK1 (BioGRID) [PMID 33961781]; KRT18 (BioGRID) [PMID 23979707]; LAMA4 (BioGRID) [PMID 23979707]; LAMC1 (BioGRID) [PMID 23979707]; LDAF1 (IntAct/BioGRID) [PMID 28514442, 33961781]; LETM1 (BioGRID) [PMID 23979707]; LHFPL5 (IntAct/BioGRID) [PMID 32296183].
CLEC14A interacts with MALL (IntAct/BioGRID) [PMID 32296183]; MGST2 (IntAct/BioGRID) [PMID 32296183]; MMRN2 (BioGRID) [PMID 23979707]; MRI1 (BioGRID) [PMID 33961781]; MROH1 (BioGRID) [PMID 33961781]; MS4A1 (IntAct/BioGRID) [PMID 32296183]; NUFIP2 (BioGRID) [PMID 23979707]; OSBPL8 (BioGRID) [PMID 33961781]; PABPC4 (BioGRID) [PMID 23979707]; PDE3B (BioGRID) [PMID 33961781]; PDZD8 (BioGRID) [PMID 33961781]; PGAM5 (BioGRID) [PMID 23979707]; PLOD3 (BioGRID) [PMID 23979707]; PMP22 (IntAct/BioGRID) [PMID 32296183]; PON2 (BioGRID) [PMID 23979707]; PRRC2A (BioGRID) [PMID 23979707]; PSMB6 (BioGRID) [PMID 23979707]; PSMC3 (BioGRID) [PMID 23979707]; PTCD2 (IntAct/BioGRID) [PMID 28514442]; PXK (IntAct/BioGRID) [PMID 28514442, 33961781]; RANGAP1 (BioGRID) [PMID 23979707]; RPL31 (BioGRID) [PMID 23979707]; SELENON (BioGRID) [PMID 23979707]; SNX9 (BioGRID) [PMID 23979707]; STRN4 (BioGRID) [PMID 23979707].
CLEC14A interacts with TBK1 (BioGRID) [PMID 23979707]; TCAF1 (IntAct/BioGRID) [PMID 28514442, 33961781]; TDRD3 (BioGRID) [PMID 23979707]; TJP1 (BioGRID) [PMID 23979707]; TMC6 (BioGRID) [PMID 33961781]; TMEM243 (IntAct/BioGRID) [PMID 32296183]; TSPAN2 (IntAct/BioGRID) [PMID 32296183]; VAMP3 (IntAct/BioGRID) [PMID 32296183]; VIM (BioGRID) [PMID 23979707].